Organism: Gallus gallus
Source: Gene Ontology annotations
Aspect: biological process
Evidence codes: IBA biological aspect of ancestor; IEA electronic annotation

Genes annotated directly (4):
- VAPB (VAMP associated protein B and C): involved in, IBA
- STEEP1 (STING1 ER exit protein 1): involved in, IBA; IEA
- LPCAT3 (lysophosphatidylcholine acyltransferase 3): involved in, IEA
- STX18 (syntaxin 18): involved in, IEA

Further genes annotated to more specific terms (5):
- RTN1 (reticulon 1)
- VCPIP1 (valosin containing protein interacting protein 1)
- ARL6IP1 (ADP ribosylation factor like GTPase 6 interacting protein 1)
- ATL2 (atlastin GTPase 2)
- BNIP1 (BCL2 interacting protein 1)

GO term: endoplasmic reticulum membrane organization
A process that is carried out at the cellular level which results in the assembly, arrangement of constituent parts, or disassembly of an endoplasmic reticulum membrane.
Identifier: GO:0090158
Synonyms: endoplasmic reticulum membrane organisation
Parent terms: is a membrane organization; part of endoplasmic reticulum organization
Child terms with annotated genes: endoplasmic reticulum membrane fusion (3); endoplasmic reticulum tubular network membrane organization (3)
